Gene list: MP_INCREASED_LY6C_LOW_MONOCYTE_NUMBER
Species: Mus musculus
Database: MSigDB 2026.2.Mm, Mammalian Phenotype Ontology
Description: increase in the number of monocytes that express low levels of Ly6C and low MHC class II that represent a subset of patrolling monocytes
Exact source: MP:0013025

Members (8):
- Arhgef1 (Rho guanine nucleotide exchange factor 1)
- Bach2 (BTB and CNC homology, basic leucine zipper transcription factor 2)
- Clpp (caseinolytic mitochondrial matrix peptidase proteolytic subunit)
- Cxcr2 (C-X-C motif chemokine receptor 2)
- Herc1 (HECT and RLD domain containing E3 ubiquitin protein ligase family member 1)
- Tmem127 (transmembrane protein 127)
- Trappc9 (trafficking protein particle complex 9)
- Wac (WW domain containing adaptor with coiled-coil)
